Organism: Homo sapiens
Source: Enrichr library lncHUB lncRNA Co-Expression
Set type: genes whose expression correlates most with the named gene across public RNA-seq samples
Resource: https://amp.pharm.mssm.edu/lnchub/

Genes (100):
- SV2A (synaptic vesicle glycoprotein 2A)
- LHFPL4 (LHFPL tetraspan subfamily member 4)
- APC2 (APC regulator of Wnt signaling pathway 2)
- TSPYL2 (TSPY like 2)
- SYT11 (synaptotagmin 11)
- CSRP1 (cysteine and glycine rich protein 1)
- IRAG1 (inositol 1,4,5-triphosphate receptor associated 1)
- TMEM240 (transmembrane protein 240)
- GPR173 (G protein-coupled receptor 173)
- PDZD4 (PDZ domain containing 4)
- POMGNT2 (protein O-linked mannose N-acetylglucosaminyltransferase 2 (beta 1,4-))
- ZNF25 (zinc finger protein 25)
- SPEG (striated muscle enriched protein kinase)
- PIANP (PILR alpha associated neural protein)
- JAM3 (junctional adhesion molecule 3)
- SCHIP1 (schwannomin interacting protein 1)
- PRTFDC1 (phosphoribosyl transferase domain containing 1)
- CRMP1 (collapsin response mediator protein 1)
- ASB2 (ankyrin repeat and SOCS box containing 2)
- NCAM1 (neural cell adhesion molecule 1)
- DPYSL3 (dihydropyrimidinase like 3)
- NAP1L3 (nucleosome assembly protein 1 like 3)
- BMERB1 (bMERB domain containing 1)
- CNRIP1 (cannabinoid receptor interacting protein 1)
- SMIM45 (small integral membrane protein 45)
- APBB1 (amyloid beta precursor protein binding family B member 1)
- KHDRBS3 (KH RNA binding domain containing, signal transduction associated 3)
- FAM181B (family with sequence similarity 181 member B)
- DNAJC18 (DnaJ heat shock protein family (Hsp40) member C18)
- GNAZ (G protein subunit alpha z)
- GDI1 (GDP dissociation inhibitor 1)
- PKD1 (polycystin 1, transient receptor potential channel interacting)
- MPP2 (MAGUK p55 scaffold protein 2)
- TCEAL5 (transcription elongation factor A like 5)
- USP11 (ubiquitin specific peptidase 11)
- HMCN2 (hemicentin 2)
- CEND1 (cell cycle exit and neuronal differentiation 1)
- ITGA8 (integrin subunit alpha 8)
- CASQ2 (calsequestrin 2)
- LRRC4B (leucine rich repeat containing 4B)
- TTLL7 (tubulin tyrosine ligase like 7)
- REEP2 (receptor accessory protein 2)
- RASL12 (RAS like family 12)
- EPN2 (epsin 2)
- FBXL22 (F-box and leucine rich repeat protein 22)
- ITGA7 (integrin subunit alpha 7)
- CAMK2N2 (calcium/calmodulin dependent protein kinase II inhibitor 2)
- TCEAL2 (transcription elongation factor A like 2)
- TLCD3B (TLC domain containing 3B)
- TMEM35A (transmembrane protein 35A)
- RNF112 (ring finger protein 112)
- NLGN2 (neuroligin 2)
- THRA (thyroid hormone receptor alpha)
- NXPH3 (neurexophilin 3)
- RUSC2 (RUN and SH3 domain containing 2)
- YPEL4 (yippee like 4)
- DACT3 (dishevelled binding antagonist of beta catenin 3)
- SERP2 (stress associated endoplasmic reticulum protein family member 2)
- C3orf70 (chromosome 3 open reading frame 70)
- FXYD6 (FXYD domain containing ion transport regulator 6)
- CFL2 (cofilin 2)
- PLXNA4 (plexin A4)
- ZBTB47 (zinc finger and BTB domain containing 47)
- KCNMB1 (potassium calcium-activated channel subfamily M regulatory beta subunit 1)
- RUFY3 (RUN and FYVE domain containing 3)
- GPR162 (G protein-coupled receptor 162)
- POU6F1 (POU class 6 homeobox 1)
- CLIP3 (CAP-Gly domain containing linker protein 3)
- C8orf88 (chromosome 8 open reading frame 88)
- ARK2C (arkadia (RNF111) C-terminal like ring finger ubiquitin ligase 2C)
- DNAJB5 (DnaJ heat shock protein family (Hsp40) member B5)
- ADGRL3 (adhesion G protein-coupled receptor L3)
- MAPK7 (mitogen-activated protein kinase 7)
- MICAL1 (microtubule associated monooxygenase, calponin and LIM domain containing 1)
- TMEM108 (transmembrane protein 108)
- JPH2 (junctophilin 2)
- TCEAL3 (transcription elongation factor A like 3)
- MYL9 (myosin light chain 9)
- TUBG2 (tubulin gamma 2)
- FAM219A (family with sequence similarity 219 member A)
- LMOD1 (leiomodin 1)
- RGS11 (regulator of G protein signaling 11)
- FSD1 (fibronectin type III and SPRY domain containing 1)
- FIMP1 (fertilization-influencing membrane protein 1)
- GNAO1 (G protein subunit alpha o1)
- LMO1 (LIM domain only 1)
- LASP1NB (LASP1 neighbor)
- PNMA1 (PNMA family member 1)
- TAGLN (transgelin)
- NYAP1 (neuronal tyrosine phosphorylated phosphoinositide-3-kinase adaptor 1)
- ADAM22 (ADAM metallopeptidase domain 22)
- NLRP1 (NLR family pyrin domain containing 1)
- RAB9B (RAB9B, member RAS oncogene family)
- C14orf132 (chromosome 14 open reading frame 132)
- ACAP3 (ArfGAP with coiled-coil, ankyrin repeat and PH domains 3)
- SLC24A3 (solute carrier family 24 member 3)
- ZCCHC18 (zinc finger CCHC-type containing 18)
- INKA2 (inka box actin regulator 2)
- NIM1K (NIM1 serine/threonine protein kinase)
- MAST1 (microtubule associated serine/threonine kinase 1)

Set: LINC02094
